Organism: Danio rerio
Source: Alliance of Genome Resources disease annotations
Evidence codes: IEA electronic annotation

Associated genes (17):
- apoea (apolipoprotein Ea): implicated via orthology, IEA based on APOE (Hsa)
- apoeb (apolipoprotein Eb): implicated via orthology, IEA based on APOE (Hsa)
- cckar (cholecystokinin A receptor): marker via orthology, IEA based on CCKAR (Hsa)
- cftr (CF transmembrane conductance regulator): marker via orthology, IEA based on CFTR (Hsa)
- cyp17a1 (cytochrome P450 family 17 subfamily A member 1): implicated via orthology, IEA based on CYP17A1 (Hsa)
- cyp17a2 (cytochrome P450, family 17, subfamily A, polypeptide 2): implicated via orthology, IEA based on CYP17A1 (Hsa)
- smad4a (SMAD family member 4a): marker via orthology, IEA based on SMAD4 (Hsa)
- smad4b (SMAD family member 4b): marker via orthology, IEA based on SMAD4 (Hsa)
- ugt1a4 (UDP glucuronosyltransferase 1 family, polypeptide A4): implicated via orthology, IEA based on UGT1A1 (Hsa)
- ugt1a5 (UDP glucuronosyltransferase 1 family, polypeptide A5): implicated via orthology, IEA based on UGT1A1 (Hsa)
- ugt1a7 (UDP glucuronosyltransferase 1 family, polypeptide A7): implicated via orthology, IEA based on UGT1A1 (Hsa)
- ugt1b1 (UDP glucuronosyltransferase 1 family, polypeptide B1): implicated via orthology, IEA based on UGT1A1 (Hsa)
- ugt1b2 (UDP glucuronosyltransferase 1 family, polypeptide B2): implicated via orthology, IEA based on UGT1A1 (Hsa)
- ugt1b3 (UDP glucuronosyltransferase 1 family, polypeptide B3): implicated via orthology, IEA based on UGT1A1 (Hsa)
- ugt1b4 (UDP glucuronosyltransferase 1 family, polypeptide B4): implicated via orthology, IEA based on UGT1A1 (Hsa)
- ugt1b5 (UDP glucuronosyltransferase 1 family, polypeptide B5): implicated via orthology, IEA based on UGT1A1 (Hsa)
- ugt1b7 (UDP glucuronosyltransferase 1 family, polypeptide B7): implicated via orthology, IEA based on UGT1A1 (Hsa)

Further genes annotated to more specific terms (2):
abcb4, pot1

Disease: cholelithiasis
Presence or formation of GALLSTONES in the BILIARY TRACT, usually in the gallbladder (CHOLECYSTOLITHIASIS) or the common bile duct (CHOLEDOCHOLITHIASIS).
Identifier: DOID:10211
Synonyms: Cholelithiases
Parent terms: is a gallbladder disease; is a biliary tract disease
Child terms with annotated genes: cholecystolithiasis (11); Gallstones (2)
